Noonan syndrome
Caenorhabditis elegans, Alliance of Genome Resources disease annotations

A RASopathy that is characterized by mildly unusual facial features, short stature, heart defects, bleeding problems, skeletal malformations, and many other signs and symptoms.

Identifier: DOID:3490
Synonyms: familial Turner syndrome; female pseudo Turner syndrome; male Turner's syndrome; Male Turner Syndrome; Noonan's syndrome; Noonan Ehmke Syndrome
Parent terms: is a monogenic disease; is a RASopathy; is a congenital heart disease; is a connective tissue disease; is a Craniofacial Abnormalities
Child terms with annotated genes: Noonan syndrome 1 (1); Noonan syndrome 3 (1); Noonan syndrome 4 (1); Noonan syndrome 5 (1); Noonan syndrome 6 (1); Noonan syndrome 7 (1); Noonan syndrome 9 (1); Noonan syndrome 13 (1); Noonan syndrome 11 (1); Noonan syndrome 12 (1); Noonan Like Syndrome (2)
Evidence codes: IEA electronic annotation

Associated genes (9):
- gap-1 (C2 domain-containing protein;GTPase Activating Protein family;Ras GTPase-activating protein gap-1): implicated via orthology, IEA based on RASA2 (Hsa)
- let-60 (Ras protein let-60): implicated via orthology, IEA based on KRAS (Hsa)
- lin-45 (Raf homolog serine/threonine-protein kinase): implicated via orthology, IEA based on BRAF (Hsa), RAF1 (Hsa)
- mys-4 (Histone acetyltransferase): implicated via orthology, IEA based on Kat6b (Mmu)
- ptp-2 (Tyrosine-protein phosphatase non-receptor type ptp-2): implicated via orthology, IEA based on PTPN11 (Hsa), csw (Dme)
- sli-1 (E3 ubiquitin-protein ligase CBL): implicated via orthology, IEA based on cbl (Dre)
- sos-1 (Son of sevenless homolog): implicated via orthology, IEA based on SOS1 (Hsa)
- srp-2 (Serpin domain-containing protein): marker via orthology, IEA based on SERPINE1 (Hsa)
- srp-8 (Serpin domain-containing protein): marker via orthology, IEA based on SERPINE1 (Hsa)

Further genes annotated to more specific terms (5):
ras-1 ras-2 mpk-1 soc-2 gsp-1
